PPIA
Homo sapiens, Harmonizome dataset Pathway Commons Protein-Protein Interactions

peptidylprolyl isomerase A (cyclophilin A). This gene encodes a member of the peptidyl-prolyl cis-trans isomerase (PPIase) family. PPIases catalyze the cis-trans isomerization of proline imidic peptide bonds in oligopeptides and accelerate the folding of proteins. The encoded protein is a cyclosporin binding-protein and may play a role in cyclosporin A-mediated immunosuppression. The protein can also interact with several HIV proteins, including p55 gag, Vpr, and capsid protein, and has been shown to be necessary for the formation of infectious HIV virions. Multiple pseudogenes that map to different chromosomes have been reported. [provided by RefSeq, Jul 2008] (NCBI Entrez Gene Database, 5478)

Link: http://www.ncbi.nlm.nih.gov/gene/5478
Set type: interacting protein
Association: protein-protein associations from low-throughput or high-throughput protein-protein interaction data
Measurement: association by data aggregation

Genes (1783):
AAK1 AAMP AAR2 AARS1 ABCD3 ABCE1 ABHD10 ABLIM1 ABLIM3 ACACA ACADM ACADVL ACAT1 ACO2 ACOX1 ACP1 ACSL4 ACSM3 ACSS2 ACTA1 ACTA2 ACTB ACTBL2 ACTC1 ACTG1
ACTG2 ACTN1 ACTN4 ACTR2 ACTR3 ADAMTSL4 ADAR AFDN AGL AGO1 AGO2 AGO3 AGR2 AHCY AHNAK AHSA1 AHSG AIFM1 AIMP1 AIMP2 AK2 AKAP12 AKR7A2 AKT1 ALB
ALDH18A1 ALDH1B1 ALDH2 ALDH3A2 ALDH9A1 ALDOA ALDOC ALYREF AMPD1 ANAPC1 ANAPC2 ANAPC4 ANAPC7 ANK2 ANKFY1 ANKHD1 ANKRD17 ANP32A ANP32B ANPEP ANXA1 ANXA11 ANXA2 ANXA3 ANXA4
ANXA5 ANXA6 ANXA7 ANXA8 ANXA8L1 AP1B1 AP2A1 AP2A2 AP2B1 AP2M1 AP2S1 AP3B2 AP3S1 APBB1 APLP1 APMAP APOBEC3B APOE APP APRT ARCN1 ARF1 ARF3 ARF4 ARF5
ARFGEF2 ARG1 ARHGAP1 ARHGAP17 ARHGAP21 ARHGAP32 ARHGDIB ARHGEF11 ARHGEF12 ARHGEF6 ARL2 ARPC1A ARPC2 ARPC3 ARPC4 ARPC5 ARR3 ARRB1 ARRB2 ASAH1 ASS1 ATAD3A ATF2 ATG16L1 ATG3
ATG4A ATG4B ATG7 ATP1A1 ATP1A2 ATP2A2 ATP2A3 ATP5F1A ATP5F1B ATP5F1C ATP5ME ATP5MG ATP5PO ATP6V1B2 ATP6V1G2 ATP6V1H ATXN2L AURKA AURKB AZGP1 AZI2 BABAM2 BACH2 BAG4 BAG6
BASP1 BCAP31 BCAS2 BCKDHA BCL2L2-PABPN1 BCLAF1 BEND5 BIN1 BLVRB BMP2K BOLA2 BPNT1 BRIX1 BSG BSN BTF3 BUB3 BYSL BZW1 BZW2 C11orf58 C11orf68 C18orf32 C1QBP C8orf33
CA2 CACYBP CAD CALCOCO2 CALD1 CALM1 CALML5 CALR CALU CAMK1D CAMK2D CAMK2G CAMKK2 CAND1 CANX CAP1 CAPG CAPN1 CAPNS1 CAPRIN1 CAPZA1 CAPZA2 CAPZB CARM1 CASP3
CAT CAVIN1 CBL CBLB CBR1 CBR3 CBS CBX3 CCAR1 CCDC22 CCM2L CCNA2 CCNB1 CCNB2 CCNO CCT2 CCT3 CCT4 CCT5 CCT6A CCT7 CCT8 CD2AP CD44 CD59
CD9 CD99 CDC23 CDC25C CDC27 CDC5L CDK1 CDK13 CDK17 CDK2 CDK3 CDK4 CDK5 CDK7 CDKN1B CDKN1C CDSN CENPF CES2 CFL1 CFL2 CHCHD3 CHD4 CHLSN CHMP2A
CHMP2B CHMP3 CHMP4A CHMP4B CHMP4C CHMP5 CHMP6 CHMP7 CHTOP CHUK CIRBP CIZ1 CKAP4 CKB CKS1B CKS2 CLIC1 CLINT1 CLTA CLTB CLTC CLTCL1 CLU CMBL CNBP
CNN3 CNOT1 COA6 COASY COG1 COG4 COG6 COLGALT1 COPA COPB1 COPB2 COPE COPG1 COPG2 COPS2 COPS3 COPS4 COPS5 COPS6 COPS7A COPS7B COPS8 COPZ1 CORO1B CORO1C
COXFA4 CPAP CPLX1 CPNE1 CPNE8 CPS1 CPSF1 CPSF6 CPSF7 CRKL CRY1 CRY2 CRYAB CS CSE1L CSN2 CSNK1A1 CSNK1A1L CSNK2A1 CSNK2A2 CSNK2B CSTA CSTB CTNNA1 CTNNB1
CTNND1 CTPS1 CTSA CTSD CTSH CTTN CUL1 CUL2 CUL3 CUL4A CUL4B CUL5 CUL9 CYC1 CYCS CYFIP1 CYP2C8 CYP4Z2P DAP3 DAPK3 DARS1 DAZAP1 DBN1 DCD DCTN2
DDB1 DDOST DDR1 DDX1 DDX17 DDX18 DDX20 DDX21 DDX24 DDX27 DDX28 DDX39A DDX39B DDX3X DDX41 DDX42 DDX5 DDX6 DECR1 DENND3 DES DGAT2L7P DGKE DGKG DGKH
DGKZ DHCR24 DHRS2 DHX15 DHX16 DHX30 DHX36 DHX57 DHX8 DHX9 DIAPH1 DKC1 DLAT DLD DLST DMD DNAAF4 DNAAF5 DNAH1 DNAH3 DNAJA1 DNAJA2 DNAJB1 DNAJC10 DNAJC13
DNAJC7 DNM1 DNM2 DNMT1 DOCK7 DOK1 DOK7 DPF2 DPY30 DRG1 DSC1 DSC2 DSG1 DSG4 DSP DST DSTN DTYMK DUT DYNC1H1 DYNC1I2 DYNC1LI1 DYNC1LI2 DYNC2H1 DYNLL1
E2F1 EBNA1BP2 ECH1 ECPAS EDC4 EEF1A1 EEF1A1P5 EEF1A2 EEF1B2 EEF1D EEF1G EEF2 EFHD2 EFTUD2 EGFR EHD1 EIF2AK2 EIF2AK4 EIF2S1 EIF2S2 EIF3A EIF3B EIF3C EIF3D EIF3E
EIF3G EIF3H EIF3I EIF3K EIF3L EIF4A1 EIF4A3 EIF4B EIF4E EIF4G1 EIF4G2 EIF4H EIF5A EIF5A2 EIF5AL1 EIF6 ELAVL1 ELMO1 EMD ENO1 ENO2 EPB41L2 EPB41L3 EPDR1 EPN1
EPPK1 EPRS1 EPS15 EPS15L1 ERH ERLIN1 ERO1A ERP29 ESD ESPL1 ESR1 ESYT1 ETF1 EWSR1 EXOC4 EXOSC1 EXOSC10 EXOSC2 EXOSC3 EXOSC4 EXOSC9 EZR F7 F8 FAM110A
FAM110B FAM120A FAM91A1 FANCD2 FANCI FARSB FASN FAU FBL FBXO22 FEN1 FER FERMT3 FGFBP1 FH FIG4 FKBP10 FKBP4 FKBP8 FLCN FLG FLG2 FLII FLNA FLNB
FLNC FLOT1 FN1 FNIP1 FNTB FOLR1 FOXK1 FOXK2 FSCN1 FTO FTSJ3 FUBP1 FUBP3 FUS FYCO1 G3BP1 G3BP2 G6PD GABARAP GABARAPL1 GABARAPL2 GAK GALK1 GANAB GAPDH
GAPVD1 GAR1 GARS1 GART GCN1 GDI1 GDI2 GEMIN4 GEMIN5 GFAP GGH GLA GLB1 GLMN GLO1 GLRX3 GLS GLUD2 GM2A GMDS GMFB GMPPA GMPS GNAI2 GNAI3
GNB1 GNB1L GNB2 GNB4 GNE GNL3 GOLGA7 GOLGB1 GOT2 GP1BB GPA33 GPC4 GPC6 GPI GPN1 GPRC5A GRB2 GRPEL1 GRSF1 GRWD1 GSK3A GSK3B GSN GSTK1 GSTM1
GSTM3 GSTP1 GTF2B GTF2I GTF3C3 GTPBP4 GUCY2F GYG1 GYS1 H1-0 H1-1 H1-10 H1-2 H1-4 H1-5 H1-6 H2AC12 H2AC13 H2AC14 H2AC19 H2AC20 H2AC21 H2AC25 H2AC4 H2AC6
H2AC7 H2AJ H2AX H2AZ2 H2BC11 H2BC12 H2BC12L H2BC13 H2BC14 H2BC15 H2BC17 H2BC18 H2BC21 H2BC26 H2BC3 H2BC5 H2BC7 H2BC9 H3-3A H3-4 H3C15 H3C2 H4C6 HACD3 HADHA
HADHB HAT1 HBA2 HBE1 HBG1 HBG2 HBZ HDAC2 HDAC5 HDAC6 HDLBP HEATR1 HERC2 HEXA HIBCH HIP1 HIP1R HK1 HK2 HLA-B HMGA1 HMGB1 HMGB2 HNRNPA0 HNRNPA1
HNRNPA1L2 HNRNPA2B1 HNRNPA3 HNRNPAB HNRNPC HNRNPCL1 HNRNPD HNRNPDL HNRNPF HNRNPH1 HNRNPH2 HNRNPH3 HNRNPK HNRNPL HNRNPM HNRNPR HNRNPU HNRNPUL1 HNRNPUL2 HP1BP3 HPRT1 HRNR HSD17B10 HSD17B4 HSDL2
HSP90AA1 HSP90AA2P HSP90AB1 HSP90AB2P HSP90B1 HSPA1B HSPA1L HSPA4 HSPA4L HSPA5 HSPA6 HSPA7 HSPA8 HSPA9 HSPB1 HSPD1 HSPE1 HSPH1 HTATSF1 HTRA1 HUWE1 HYOU1 IARS1 IDE IDS
IGBP1 IGF2BP1 IGF2BP2 IGF2BP3 IGF2R IGHG1 IGHG2 IGHM IGKV1-5 IKBKE ILF2 ILF3 IMMT IMPDH2 INA INPPL1 IPO4 IPO5 IPO7 IQCB1 IQGAP1 IQGAP2 IQGAP3 IQSEC1 IRGQ
IRS4 IST1 ITGA2 ITGA4 ITGA5 ITGB1 ITGB4 ITK ITPR3 ITSN2 JAK2 JUP KARS1 KBTBD6 KCNH2 KCTD3 KEAP1 KHDRBS1 KHSRP KIDINS220 KIF24 KIF2C KIF3A KIF5B KLC4
KLHL12 KNTC1 KPNA2 KPNB1 KRT1 KRT10 KRT13 KRT14 KRT15 KRT16 KRT17 KRT18 KRT19 KRT2 KRT24 KRT27 KRT3 KRT31 KRT33B KRT35 KRT4 KRT5 KRT6A KRT6B KRT6C
KRT7 KRT71 KRT75 KRT76 KRT77 KRT78 KRT8 KRT80 KRT82 KRT85 KRT9 KTN1 KYAT3 LAMB2 LANCL1 LAP3 LARP1 LARP4B LARS1 LASP1 LDHA LDHB LEO1 LETM2 LGALS1
LGALS3BP LGALS4 LGALS7B LGMN LIG1 LIG4 LIMA1 LIN7A LLGL1 LLGL2 LMNA LMNB1 LMO7 LONP1 LRP11 LRPPRC LRRC15 LRRC47 LRRC59 LRRFIP2 LSM2 LSM3 LTN1 LTV1 LUC7L2
LUZP1 LYAR LYPLA1 LYPLA2 LYZ MACF1 MACROD1 MACROH2A1 MAD1L1 MAD2L1 MAP1A MAP1B MAP1LC3A MAP1LC3B MAP1S MAP3K1 MAP3K11 MAP3K14 MAP3K5 MAP3K7 MAP4 MAP7 MAP7D1 MAPK1 MAPK14
MAPK3 MAPK8 MAPRE1 MARCKS MARK2 MARK3 MARK4 MARS1 MAT2A MATR3 MAX MBNL1 MBP MCC MCCC1 MCCC2 MCM2 MCM3 MCM4 MCM5 MCM7 MDH2 MDM2 MDN1 MELK
MEMO1 MGME1 MIF MINPP1 MISP MLEC MMP2 MOB1A MOB1B MOV10 MPP2 MPRIP MRE11 MROH1 MRPL16 MRPL19 MRPL43 MRPS11 MRPS14 MRPS22 MRPS23 MRTO4 MSH2 MSH3 MSH6
MSI2 MSN MTAP MTHFD1 MTHFD1L MTPN MTREX MVB12A MVP MX1 MYBBP1A MYC MYCBP2 MYDGF MYH10 MYH11 MYH14 MYH9 MYL12A MYL12B MYL6 MYL6B MYO18A MYO1A MYO1B
MYO1C MYO1E MYO1F MYO3B MYO6 MYOCD NAA15 NAA38 NACA NACA4P NADSYN1 NAP1L1 NAP1L4 NAPA NAT10 NAXE NBR1 NCBP1 NCKAP1 NCOA5 NCOA7 NDUFA2 NDUFS1 NDUFS3 NEDD4
NEDD4L NEDD8 NEFL NEK1 NEK9 NEXN NFATC1 NFATC2 NFATC3 NFKB1 NIF3L1 NIP7 NIPSNAP1 NIPSNAP2 NKRF NME1 NME2P1 NOC3L NOLC1 NOM1 NONO NOP10 NOP2 NOP56 NPM1
NQO1 NQO2 NRF1 NSF NSMAF NSUN2 NTPCR NUAK1 NUCLEOLIN NUDC NUDT1 NUDT16L1 NUDT21 NUMA1 NUP155 NUP188 NUP210 NUP214 NUP88 NUP93 NXF1 OAT OGDH OLA1 OSBP
OXSR1 P3H1 P4HA2 P4HB PA2G4 PABPC1 PABPC4 PABPN1 PACS1 PAFAH1B3 PAICS PAIP2 PAK5 PALM2AKAP2 PARP1 PAWR PAXIP1 PCBD1 PCBP1 PCBP2 PCBP3 PCCA PCCB PCM1 PCMT1
PCNA PDCD10 PDCD6 PDCD6IP PDE4D PDHA1 PDHB PDIA3 PDIA4 PDIA6 PDLIM7 PDPK1 PDXK PEBP1 PEF1 PER1 PER2 PES1 PFDN2 PFKFB2 PFKL PFKM PFKP PFN1 PFN2
PGAM1 PGAM2 PGAM4 PGAM5 PGK1 PHB1 PHB2 PHF5A PHGDH PHKA2 PI4KA PICALM PIGK PIK3C2A PIK3CA PIK3R2 PIM1 PIN1 PIP PIP4K2C PKM PKMYT1 PKN1 PKN2 PKP1
PLA1A PLA2G4A PLCD3 PLEC PLEK2 PLIN3 PLOD1 PLOD3 PLP2 PLRG1 PLS1 PLS3 PMVK PNP POF1B POFUT1 POFUT2 POLR1A POLR1C POLR1E POLR1G POLR2A POLR2E POTEE POTEF
POTEKP POU5F1 PPA1 PPIB PPID PPIF PPIH PPIL1 PPL PPM1A PPM1B PPP1CA PPP1CB PPP1CC PPP1R12A PPP1R9B PPP2CA PPP2R1A PPP2R2B PPP3CA PPP3CB PPP3R1 PPP6R3 PPT1 PRDX1
PRDX2 PRDX3 PRDX4 PRDX5 PRDX6 PRH2 PRKAA1 PRKAA2 PRKAB1 PRKAB2 PRKACA PRKAG1 PRKAG2 PRKAR2A PRKCA PRKCD PRKCI PRKCSH PRKCZ PRKDC PRLR PRMT1 PRMT5 PRP4K PRPF19
PRPF3 PRPF38B PRPF39 PRPF6 PRPF8 PRPH PRPS2 PRR13 PRRC2C PRSS23 PSMA1 PSMA2 PSMA4 PSMA6 PSMA7 PSMB1 PSMB2 PSMB3 PSMB4 PSMB5 PSMC1 PSMC2 PSMC3 PSMC4 PSMC5
PSMC6 PSMD1 PSMD11 PSMD12 PSMD13 PSMD2 PSMD3 PSMD4 PSMD9 PSME3 PSPC1 PTBP1 PTCH2 PTER PTGES2 PTGES3 PTK2B PTMA PTMS PTPN1 PTPN11 PTPN23 PTPRN PUF60 PUM1
PURA PWP1 PYCR1 PYGB PYGL PYGM QARS QKI QPCT RAB10 RAB11A RAB11B RAB11FIP5 RAB14 RAB15 RAB18 RAB1A RAB2A RAB2B RAB33B RAB35 RAB39A RAB3GAP2 RAB5B RAB5C
RAB7A RAC1 RAC2 RACGAP1 RACK1 RAD23B RAD52 RAE1 RAI14 RAN RANBP1 RANBP2 RANBP6 RANGAP1 RAP1B RAP2B RARS1 RASSF1 RASSF5 RAVER1 RB1 RBBP4 RBBP6 RBBP7 RBM10
RBM12B RBM14 RBM15 RBM15B RBM22 RBM28 RBM3 RBM34 RBM39 RBM4 RBM4B RBMX RBMXL2 RCBTB1 RCC1 RCC2 RCN1 RCN2 RDX RFC1 RFC2 RFC4 RFC5 RGS3 RHOC
RMDN1 RNMT RNPS1 RO60 ROCK1 RPA1 RPA2 RPA3 RPF2 RPL10 RPL10A RPL10L RPL11 RPL12 RPL13 RPL13A RPL13AP3 RPL14 RPL15 RPL17 RPL18 RPL18A RPL19 RPL21 RPL22
RPL23 RPL23A RPL24 RPL26 RPL26L1 RPL27 RPL27A RPL28 RPL3 RPL30 RPL31 RPL32 RPL34 RPL35 RPL35A RPL36 RPL36A RPL36AL RPL37A RPL38 RPL4 RPL5 RPL6 RPL7 RPL7A
RPL7L1 RPL8 RPLP0 RPLP1 RPLP2 RPN1 RPN2 RPS10 RPS11 RPS12 RPS13 RPS14 RPS15A RPS16 RPS17 RPS18 RPS19 RPS2 RPS20 RPS21 RPS23 RPS24 RPS25 RPS26 RPS27
RPS28 RPS29 RPS3 RPS3A RPS4X RPS5 RPS6 RPS6KA1 RPS6KA3 RPS6KA4 RPS6KA6 RPS7 RPS8 RPS9 RPSA RPTN RRBP1 RRP1 RRP12 RRS1 RSL1D1 RSU1 RTCB RTN4 RTRAF
RUVBL1 RUVBL2 S100A10 S100A11 S100A16 S100A2 S100A4 S100A6 S100A7 S100A8 S100A9 SACK1H SAFB SAFB2 SAG SAMHD1 SAR1B SARS1 SART3 SCAP SCIN SCP2 SCRIB SCYL2 SDCBP
SDHA SDHB SEC13 SEC23A SEC23B SEC24A SEC24B SEC24C SEC31A SEC61A1 SEPTIN2 SEPTIN7 SEPTIN9 SERBP1 SERPINB1 SERPINB13 SERPINB2 SERPINB3 SERPINB4 SERPINB5 SERPINB6 SERPINH1 SET SF1 SF3A1
SF3B1 SF3B2 SF3B3 SF3B4 SFN SFPQ SFXN1 SGPL1 SGTA SHC1 SHMT1 SHMT2 SIK2 SIK3 SKP1 SKP2 SLC16A1 SLC25A12 SLC25A13 SLC25A3 SLC25A4 SLC25A5 SLC25A6 SLC2A1 SLC3A2
SLIRP SLK SMARCA4 SMARCA5 SMARCB1 SMARCC1 SMARCC2 SMC1A SMC4 SMCHD1 SMG1 SMU1 SMYD3 SND1 SNRNP200 SNRNP27 SNRNP40 SNRNP70 SNRPA SNRPB SNRPC SNRPD1 SNRPD2 SNRPD3 SNRPE
SNRPF SNRPG SNX2 SNX24 SNX3 SOD1 SOD2 SOS1 SPECC1 SPECC1L SPIN1 SPIN3 SPR SPRR2A SPRR2B SPRR2E SPTAN1 SPTBN1 SPTBN2 SQOR SQSTM1 SRI SRM SRP14 SRP68
SRP72 SRP9 SRPK1 SRPK2 SRPX SRRM2 SRRT SRSF1 SRSF10 SRSF11 SRSF2 SRSF3 SRSF4 SRSF5 SRSF6 SRSF7 SRSF9 SSB SSBP1 SSR4 SSRP1 ST13P4 STARD10 STAT1 STAT3
STAT5B STAU1 STBD1 STIP1 STK10 STK3 STK38 STK38L STK4 STMN1 STOM STON2 STOX2 STRAP STRBP STRN3 STXBP1 STXBP5 SUB1 SUMF2 SUMO2 SUPT16H SUPT5H SURF4 SVIL
SYK SYNCRIP SYNPO TAB1 TACSTD2 TAF1 TAF15 TAGLN2 TALDO1 TANK TAOK2 TARDBP TARS1 TBC1D15 TBC1D2B TBK1 TBKBP1 TCERG1 TCOF1 TCP1 TECR TEFM TENM3 TERT TEX10
TF TFAM TFG TFRC TGM1 TGM3 THOC6 THRAP3 TIA1 TIAL1 TIMM50 TIMM9 TJP1 TKFC TKT TLN1 TMC1 TMED10 TMED2 TMED9 TMEM160 TMOD3 TMPO TMX1 TNIK
TNK1 TNK2 TNPO1 TNRC6B TOMM34 TOP1 TOP2A TOR1A TOR1B TP53BP1 TP53I3 TPI1 TPM1 TPM2 TPM3 TPM4 TPR TPT1 TRA2A TRAP1 TRIM21 TRIM28 TRIM29 TRIM41 TRIM45
TSG101 TSLIG3A TSR1 TSR2 TTBK2 TTC39B TTC9C TTLL12 TTN TUBA1A TUBA1B TUBA1C TUBA3C TUBA4A TUBB TUBB1 TUBB2A TUBB3 TUBB4B TUBB6 TUFM TUT4 TXN TXNDC12 TXNDC5
TYMP TYMS U2AF1 U2AF2 U2SURP UACA UBA1 UBA5 UBA52 UBAP2L UBB UBC UBD UBE2L3 UBE2M UBE2NL UBE2O UBL5 UBQLN1 UBR4 UBXN1 UCHL1 UCK2 UGDH ULK3
UNC45A UNC80 UNG UPF1 UQCRC1 UQCRC2 USP19 USP24 USP4 UTP18 UTRN VAC14 VAMP8 VAPA VAPB VARS1 VASP VAT1 VAV2 VAV3 VCAM1 VCL VCP VDAC1 VDAC2
VDAC3 VIM VPS13B VPS28 VPS35 VPS37A VPS37B VPS37D VPS4A VPS4B VSIG8 VSNL1 VTA1 VTN WBP2 WDFY3 WDR1 WDR11 WDR36 WDR45B WDR48 WDR5 WDR62 WDR77 WEE1
XPNPEP3 XPO1 XPO5 XPO7 XPOT XRCC5 XRCC6 XRN2 YAE1 YARS1 YBEY YBX1 YBX3 YES1 YLPM1 YTHDC2 YTHDF2 YWHAB YWHAE YWHAG YWHAQ YWHAZ YY1 ZC3H4 ZC3HAV1L
ZCCHC8 ZNF207 ZNF326 ZNF510 ZNF638 ZRANB2 ZW10 ZYX
